Curated Gene Ontology annotations of one organism
Evidence codes: ISS sequence or structural similarity

glycerol kinase activity (molecular function, GO:0004370)
- glpK (Glycerol kinase): enables, ISS

transaldolase activity (molecular function, GO:0004801)
- tal (Transaldolase): enables, ISS

glycerol metabolic process (biological process, GO:0006071)
- glpK: involved in, ISS

Organism: [Acidovorax] ebreus TPSY
